Structure: IL1L
Species: Caenorhabditis elegans
Database: WormBase anatomy annotations
Description: Inner labial neuron
Identifier: WBbt:0004553
Parent terms: is a IL1 neuron; is a head neuron; part of IL sensillum left; part of anterior ganglion (post)

Genes expressed here (47):
- acc-2 (Acetylcholine-gated chloride channel subunit acc-2): WBPaper00060815
- agr-1 (Agrin): WBPaper00030960 | enriched, WBPaper00061340; WBPaper00061651
- aqp-6 (Aquaporin): WBPaper00029039 | enriched, WBPaper00061340
- ceh-32 (Homeobox protein ceh-32): WBPaper00060123 | enriched, WBPaper00061340; WBPaper00061651; WBPaper00065841
- ceh-43 (Homeobox domain-containing protein;Homeobox protein ceh-43): WBPaper00060123 | enriched, WBPaper00065841
- ceh-48 (One cut domain family member): WBPaper00060123 | enriched, WBPaper00061340
- che-2 (WD_REPEATS_REGION domain-containing protein): WBPaper00003761 | enriched, WBPaper00061340; WBPaper00065841
- daf-1 (Cell surface receptor daf-1): WBPaper00004282
- daf-9 (3-ketosteroid oxygenase;Cytochrome P450): WBPaper00005086
- deg-1 (Degenerin deg-1): WBPaper00002711 | enriched, WBPaper00061340
- deg-3 (Acetylcholine receptor subunit alpha-type deg-3): WBPaper00002167
- eat-20 (Abnormal pharyngeal pumping eat-20): WBPaper00003907
- eat-4 (Major facilitator superfamily (MFS) profile domain-containing protein;putative vesicular glutamate transporter eat-4): WBPaper00003349; WBPaper00044482; WBPaper00060815; 1 more | enriched, WBPaper00061340; WBPaper00065841
- egl-4 (cGMP-dependent protein kinase;cGMP-dependent protein kinase egl-4): WBPaper00005621
- elp-1 (Echinoderm microtubule-associated protein-like elp-1;HELP domain-containing protein): WBPaper00032363
- exc-7 (RRM domain-containing protein): WBPaper00058767 | enriched, WBPaper00061340
- flp-3 (TPLGTMRF-amide): WBPaper00003889; WBPaper00024197; WBPaper00060815; 2 more | enriched, WBPaper00061340; WBPaper00061651; WBPaper00065841
- goa-1 (Guanine nucleotide-binding protein G(o) subunit alpha): WBPaper00002141
- lin-41 (Protein lin-41): WBPaper00061922
- lys-1 (Lysozyme-like protein 1): WBPaper00005382
- madd-4 (Protein madd-4): WBPaper00040335 | enriched, WBPaper00065841
- mapk-15 (Mitogen-activated protein kinase 15): WBPaper00051560 | enriched, WBPaper00061340; WBPaper00065841
- mec-6 (Mechanosensory abnormality protein 6): WBPaper00005591
- mir-124 (ncRNA): WBPaper00035973
- nfya-1 (Nuclear transcription factor Y subunit nfya-1): WBPaper00064848
- nfyb-1 (Nuclear transcription factor Y subunit nfyb-1): WBPaper00064848
- nlp-11 (Neuropeptide-like peptide 11): WBPaper00004975
- nlp-6 (Neuropeptide-Like Protein): WBPaper00004975 | enriched, WBPaper00061340; WBPaper00065841
- nmgp-1 (Neuronal Membrane GlycoProtein): WBPaper00062210
- oig-1 (Immunoglobulin domain-containing protein oig-1): uncertain
- osm-6 (Intraflagellar transport protein 52 C-terminal domain-containing protein): WBPaper00002980 | enriched, WBPaper00061340; WBPaper00065841
- pgal-1 (putative peptidyl-alpha-hydroxyglycine alpha-amidating lyase pgal-1): enriched, WBPaper00061651
- pnc-1 (nicotinamidase): WBPaper00045161
- poml-1 (PON (paraoxonase) and MEC-6 Like): WBPaper00049330
- ref-2 (Zinc finger transcription factor ref-2): WBPaper00053165 | enriched, WBPaper00061340; WBPaper00065841
- sax-7 (Fibronectin type-III domain-containing protein;Neuroglian): uncertain
- secs-1 (O-phosphoseryl-tRNA(Sec) selenium transferase): enriched, WBPaper00061651
- sox-2 (HMG box domain-containing protein;Transcription factor sox-2): WBPaper00047042; WBPaper00048517 | enriched, WBPaper00061340; WBPaper00065841
- srab-12 (Serpentine Receptor, class AB (class A-like)): WBPaper00024667
- tcl-2 (T-cell defective protein 2): WBPaper00005832
- top-1 (DNA topoisomerase 1): WBPaper00040927
- trp-4 (Ion transport domain-containing protein): WBPaper00060815 | enriched, WBPaper00061340
- trpa-1 (Ion transport domain-containing protein;Transient receptor potential cation channel subfamily A member 1 homolog): WBPaper00029313
- ttll-11 (Tubulin polyglutamylase ttll-11): WBPaper00053343
- unc-103 (Cyclic nucleotide-binding domain-containing protein;Potassium voltage-gated channel unc-103): WBPaper00027020
- unc-47 (Vesicular GABA transporter): uncertain, WBPaper00050266
- unc-8 (Degenerin unc-8): WBPaper00064848 | enriched, WBPaper00061340; WBPaper00065841

Genes expressed here: WBPaper00034741 (4):
- unc-7 (Innexin;Innexin unc-7)
- inx-12 (Innexin-12)
- unc-9 (Innexin;Innexin unc-9)
- inx-18 (Innexin)

Genes expressed here: WBPaper00060123 (12):
- ceh-39 (Homeobox protein ceh-39)
- ceh-38 (Homeobox protein ceh-38;One cut domain family member)
- ceh-44 (Homeobox protein cut-like ceh-44)
- ceh-74 (Homeobox domain-containing protein)
- ceh-41 (Homeobox domain-containing protein)
- ceh-100 (Homeobox domain-containing protein)
- ceh-88 (Homeobox domain-containing protein)
- ceh-82 (Homeobox domain-containing protein)
- ceh-21 (Homeobox protein ceh-21)
- ceh-18 (Homeobox protein ceh-18;POU domain protein)
- ceh-58 (Homeobox domain-containing protein)
- ceh-30 (Homeobox protein ceh-30)

Genes expressed here: enriched, WBPaper00061340; WBPaper00065841 (51):
dyf-6, dyf-13, ift-20, wdr-60, F31A3.5, lag-2, npr-29, ZK1067.4, C27A2.8, osm-12, ZK757.2, cpx-1, acr-12, ptp-3, rig-5, ets-5, ift-81, dyf-2, bbs-4, ifta-1, drn-1, W05H12.1, osm-5, ZK1320.13, dyf-3,
F57B1.5, dyf-11, C09D4.1, ift-74, F58H1.5, bbs-5, set-11, ift-139, dyf-1, alr-1, che-11, nphp-2, amt-3, zmp-5, mks-5, ZC13.2, ifta-2, lgc-20, C54H2.4, bbs-2, che-3, Y57E12AR.1, che-12, dhs-17, bbs-8,
osm-1

Genes expressed here: enriched, WBPaper00061340 (205):
acc-3, aqp-12, arl-13, arl-3, B0222.15, B0302.5, B0563.6, bbln-1, bbs-1, bbs-9, C02B10.3, C04A11.1, C04B4.4, C05E11.3, C08G9.1, C14A11.5, C25B8.8, C31H5.5, C33A12.3, C33A12.4, C35E7.4, C43H6.6, C44B11.6, cah-2, cah-6,
calf-1, casy-1, ccep-290, cdh-9, cert-1, cest-26, cfh-1, cfz-2, che-13, cla-1, clc-31, clc-6, cle-1, cls-1, D2096.6, daf-10, daf-19, dhhc-11, dhrr-1, dsl-1, dyf-5, dylt-2, egl-18, egl-21, egl-47,
ehs-1, elt-6, F01E11.3, F09B12.5, F13E6.2, F15G9.5, F19G12.11, F22B7.9, F22F4.5, F32B5.1, F32H2.7, F35A5.8, F41E7.9, F47G4.5, F48E3.9, F49C5.7, F49E10.4, F49E12.8, F53G12.4, F54E4.3, F55E10.5, F55G1.15, F57B7.2, F59B10.2, F59F3.6,
F59G1.4, fbxb-69, frm-8, gar-2, gasr-8, gcy-28, glb-14, glb-20, grd-12, H03A11.2, hil-7, his-35, hot-6, hsp-16.2, hsp-16.41, hsp-16.48, igcm-4, jbts-14, K01D12.7, K05B2.2, K07C11.10, K08F8.7, K11H12.7, klp-6, kmo-2,
lec-3, lfi-1, lgc-57, lgc-58, lhpp-1, lin-2, lin-5, lntl-1, lron-3, magu-3, maph-9, marc-5, mec-9, mfb-1, mfsd-6, mks-1, mks-2, mks-3, mks-6, mksr-1, mksr-2, msi-1, nhr-15, nhr-154, nhr-194,
nhr-213, nphp-1, nphp-4, npr-33, nssp-35, nssp-60, nssp-7, nssp-84, nstp-10, osta-1, pfut-1, pghm-1, picc-1, prp-6, R01H2.8, R07E5.17, R09A8.5, R10E11.5, R11G1.1, rab-28, rab-3, ric-19, sbt-1, sdz-24, slc-17.1,
snt-1, spp-2, sqr-1, srp-6, sue-1, sup-12, syd-1, T02G5.3, T03G11.10, T10B5.4, T14B4.8, T19C3.3, T19D12.6, T22E5.6, T23F2.3, T28D6.4, tba-6, tbc-7, tbcb-1, tctn-1, tent-5, tmem-107, tmem-138, tmem-17, tmem-218,
tmem-231, tppp-1, ttr-3, twk-13, twk-17, ugt-50, unc-1, unc-41, unc-53, unc-58, vhp-1, W01D2.3, xbx-1, xbx-4, Y102A11A.9, Y17D7B.10, Y17G7B.22, Y53F4B.62, Y54E10BL.3, Y54G2A.26, Y57G11B.6, Y71G12B.31, Y97E10C.1, ZC132.11, ZC443.2,
ZC581.9, zfh-2, ZK287.1, ZK721.3, ZK813.5

Genes expressed here: enriched, WBPaper00061340; WBPaper00061651 (5):
- klp-13 (Kinesin-like protein)
- D2007.2 (MSP domain-containing protein;Major sperm protein)
- glna-3 (Putative glutaminase 3)
- tpan-1 (Antitoxin)
- AH9.6 (uncharacterized protein)

Genes expressed here: enriched, WBPaper00061340; WBPaper00061651; WBPaper00065841 (21):
Y97E10AL.1, F36H9.7, spe-46, F58H7.1, nssp-4, B0393.7, nssp-72, T05C12.11, zchc-1A, C52G5.3, twk-9, twnk-1, C01G5.25, che-10, dyf-18, twk-18, F35D11.1, D1081.6, C45G9.11, tba-9, tbb-4

Genes expressed here: enriched, WBPaper00061651; WBPaper00065841 (8):
- F56C4.1 (uncharacterized protein)
- flp-24 (VPSAGDMMVRF-amide)
- K04C2.3 (Nucleoporin;Nucleoporin NUP35)
- nlp-101 (Neuropeptide-Like Protein)
- nlp-41 (Neuropeptide-Like Protein)
- nssp-44 (Neuropeptide-Like Protein)
- ser-7 (G-protein coupled receptors family 1 profile domain-containing protein)
- Y105C5B.17 (SCP domain-containing protein)

Genes expressed here: enriched, WBPaper00065841 (108):
- aaim-1 (Protein aaim-1)
- acr-2 (Acetylcholine receptor subunit beta-type acr-2)
- amt-2 (Putative ammonium transporter 2)
- B0198.2 (Transmembrane protein 196)
- B0348.2 (LITAF domain-containing protein)
- C05E11.7 (DUF19 domain-containing protein)
- C06C3.4 (uncharacterized protein)
- C06E4.6 (DeHydrogenases, Short chain)
- C33B4.4 (uncharacterized protein)
- C46H11.3 (putative actin-related protein 2/3 complex subunit 5)
- C47E8.10 (pseudo)
- C47E8.3 (G-protein coupled receptors family 1 profile domain-containing protein)
- C52D10.10 (pseudo)
- C53C11.5 (Protein tipE)
- C54G4.5 (uncharacterized protein)
- cah-3 (Putative carbonic anhydrase 3)
- cal-4 (EF-hand domain-containing protein)
- ckr-2 (G-protein coupled receptors family 1 profile domain-containing protein)
- clec-89 (C-type lectin domain-containing protein)
- dhcr-7 (7-dehydrocholesterol reductase)
- dop-2 (Dopamine receptor 2)
- dop-3 (Dopamine receptor 3)
- droe-4 (dietary restriction over expressed)
- F02A9.1 (uncharacterized protein)
- F02D8.4 (Peptidase M14 domain-containing protein)
- F07G6.10 (Saposin B-type domain-containing protein)
- F35G2.1 (Sulfhydryl oxidase)
- F45H10.5 (uncharacterized protein)
- F54F12.2 (DUF1980 domain-containing protein;PGG domain-containing protein)
- F56C4.2 (uncharacterized protein)
- F56F3.7 (ncRNA)
- flp-16 (GQTFVRF-amide)
- flp-21 (GLGPRPLRF-amide)
- flp-9 (KPSFVRF-amide 2)
- frpr-15 (G-protein coupled receptors family 1 profile domain-containing protein)
- frpr-19 (G-protein coupled receptors family 1 profile domain-containing protein)
- frpr-7 (G-protein coupled receptors family 1 profile domain-containing protein)
- frpr-9 (G-protein coupled receptors family 1 profile domain-containing protein)
- gfrl-1 (GDNF/GAS1 domain-containing protein)
- glb-16 (GLOBIN domain-containing protein)
- glb-2 (GLOBIN domain-containing protein)
- glt-4 (Amino acid transporter;Putative sodium-dependent excitatory amino acid transporter glt-4)
- gpa-4 (Guanine nucleotide-binding protein alpha-4 subunit)
- hot-2 (Homolog of Odr-2 (Two))
- hot-4 (Homolog of Odr-2 (Two))
- ilys-4 (lysozyme)
- K02D3.1 (uncharacterized protein)
- kal-1 (WAP-type 'four-disulfide core)
- kcc-2 (K+/Cl-Cotransporter)
- kvs-4 (BTB domain-containing protein;putative voltage-gated potassium channel subunit kvs-4)
- lact-1 (Beta-lactamase-related domain-containing protein)
- lgc-10 (Neur_chan_LBD domain-containing protein)
- lgc-19 (Neur_chan_memb domain-containing protein;Neurotransmitter-gated ion-channel ligand-binding domain-containing protein)
- lgc-38 (Gamma-aminobutyric acid receptor subunit beta)
- lgc-9 (Neurotransmitter-gated ion-channel ligand binding domain protein)
- lip-1 (Dual specificity protein phosphatase lip-1)
- lips-1 (Lipase)
- lon-2 (LONg)
- M03E7.1 (Major sperm protein)
- M6.4 (EB domain-containing protein)
- mca-2 (Calcium-transporting ATPase)
- mec-2 (Band 7 domain-containing protein;Mechanosensory protein 2)
- nas-4 (Metalloendopeptidase;Zinc metalloproteinase nas-4)
- nca-2 (Ion transport domain-containing protein)
- ncx-4 (Sodium/calcium exchanger membrane region domain-containing protein)
- nlp-10 (Neuropeptide-Like Protein)
- npr-35 (G-protein coupled receptors family 1 profile domain-containing protein)
- npr-42 (G-protein coupled receptors family 1 profile domain-containing protein)
- nspf-3 (Nematode Specific Peptide family, group F)
- nssp-13 (Neuropeptide-Like Protein)
- nssp-23 (uncharacterized protein)
- nssp-50 (uncharacterized protein)
- nssp-66 (uncharacterized protein)
- nssp-91 (Neuropeptide-Like Protein)
- nxnr-1 (protein-disulfide reductase)
- odr-2 (Homolog of Odr-2 (Two);Protein quiver;Protein sleepless)
- pmr-1 (Calcium-transporting ATPase)
- ptp-8 (TYR_PHOSPHATASE_2 domain-containing protein)
- R10H10.4 (DUF3149 domain-containing protein)
- sams-4 (putative S-adenosylmethionine synthase 4)
- sax-3 (Protein sax-3)
- ser-1 (G-protein coupled receptors family 1 profile domain-containing protein)
- ser-4 (G-protein coupled receptors family 1 profile domain-containing protein)
- smd-1 (S-adenosylmethionine decarboxylase beta chain)
- sol-1 (Suppressor of lurcher protein 1)
- srd-49 (G-protein coupled receptors family 1 profile domain-containing protein)
- srw-6 (G-protein coupled receptors family 1 profile domain-containing protein)
- stg-2 (STarGazin (mammalian calcium channel) homolog)
- swsn-3 (HMG box domain-containing protein)
- T22C8.6 (Ntox44 domain-containing protein)
- T25B9.3 (Cystatin domain-containing protein)
- T28A11.16 (T20D4.11-like domain-containing protein)
- tag-89 (G-protein coupled receptors family 1 profile domain-containing protein)
- twk-45 (Potassium channel domain-containing protein)
- W08A12.3 (uncharacterized protein)
- Y11D7A.8 (CHK kinase-like domain-containing protein)
- Y22D7AR.12 (pseudo)
- Y39A3B.6 (ncRNA)
- Y43F8B.1 (MIF4G domain-containing protein;Prion-like-(Q/N-rich)-domain-bearing protein;Titin;ZM domain-containing protein)
- Y54G11A.1 (PKD_channel domain-containing protein)
- Y54G11A.19 (uncharacterized protein)
- Y54G2A.16 (Inner membrane protein;uncharacterized protein)
- Y55F3BR.6 (SHSP domain-containing protein)
- Y64G10A.7 (Multiple epidermal growth factor-like domains protein 6)
- Y67D8C.9 (Aminopeptidase)
- Y71H2AL.2 (CX domain-containing protein)
- zip-8 (bZIP transcription factor 8)
- ZK616.1 (RRM domain-containing protein)
